Organism: Mus musculus
Source: MSigDB 2026.2.Mm, Reactome pathways

Members (36):
Avp, Bsg, Emb, Slc10a6, Slc13a2, Slc13a3, Slc13a5, Slc16a1, Slc16a2, Slc16a3, Slc16a7, Slc16a8, Slc17a5, Slc22a12, Slc22a6, Slc22a7, Slc22a8, Slc25a1, Slc25a10, Slc25a11, Slc44a1, Slc44a2, Slc44a3, Slc44a4, Slc44a5,
Slc5a12, Slc5a7, Slc5a8, Slco1a4, Slco1b2, Slco1c1, Slco2a1, Slco2b1, Slco3a1, Slco4a1, Slco4c1

Set: REACTOME_SLC_MEDIATED_TRANSPORT_OF_ORGANIC_ANIONS
SLC-mediated transport of organic anions
Exact source: R-MMU-9955298
